Bradypus variegatus: curated Gene Ontology annotations
Source: UniProt-GOA
Evidence codes: ISS sequence or structural similarity

cytoplasm (cellular component, GO:0005737)
- CRYAA (Alpha-crystallin A chain): located in, ISS

nucleus (cellular component, GO:0005634)
- CRYAA: located in, ISS
